Organism: Homo sapiens
Source: Human Phenotype Ontology gene annotations

Genes with this phenotype in their diseases (1):
- ABCB6 (ATP binding cassette subfamily B member 6 (LAN blood group)): microphthalmia, isolated, with coloboma 7 (OMIM:614497, 8/8)

Phenotype: Inferior chorioretinal coloboma
Absence of a region of the retina, retinal pigment epithelium, and choroid at the lower part of the fundus.
Identifier: HP:0031613
Parent terms: is a Chorioretinal coloboma
